EMBELIN CTD 00000580
Homo sapiens, Enrichr library DSigDB

Set type: genes related to a drug: targets, kinase assay hits, perturbation signatures and literature links
Resource: http://tanlab.ucdenver.edu/DSigDB/DSigDBv1.0/

Genes (49):
- CDH1 (cadherin 1)
- CYP2D6 (cytochrome P450 family 2 subfamily D member 6 (gene/pseudogene))
- TP53 (tumor protein p53)
- PIN1 (peptidylprolyl cis/trans isomerase, NIMA-interacting 1)
- ALDH1A1 (aldehyde dehydrogenase 1 family member A1)
- KDM4E (lysine demethylase 4E)
- CASP3 (caspase 3)
- FASN (fatty acid synthase)
- SENP8 (SUMO peptidase family member, NEDD8 specific)
- PTGS2 (prostaglandin-endoperoxide synthase 2)
- CXCL8 (C-X-C motif chemokine ligand 8)
- ALOX12 (arachidonate 12-lipoxygenase, 12S type)
- PARP1 (poly(ADP-ribose) polymerase 1)
- SNAI1 (snail family transcriptional repressor 1)
- ALOX15 (arachidonate 15-lipoxygenase)
- ALOX15B (arachidonate 15-lipoxygenase type B)
- MMP9 (matrix metallopeptidase 9)
- KDM4A (lysine demethylase 4A)
- CCND1 (cyclin D1)
- GLI1 (GLI family zinc finger 1)
- CYP2C9 (cytochrome P450 family 2 subfamily C member 9)
- PCNA (proliferating cell nuclear antigen)
- CDK2 (cyclin dependent kinase 2)
- GLI2 (GLI family zinc finger 2)
- BCL2L1 (BCL2 like 1)
- SNAI2 (snail family transcriptional repressor 2)
- CDK6 (cyclin dependent kinase 6)
- ZEB1 (zinc finger E-box binding homeobox 1)
- BCL2 (BCL2 apoptosis regulator)
- TNFRSF10A (TNF receptor superfamily member 10a)
- MMP2 (matrix metallopeptidase 2)
- KDR (kinase insert domain receptor)
- VEGFA (vascular endothelial growth factor A)
- PTGER2 (prostaglandin E receptor 2)
- GSTO1 (glutathione S-transferase omega 1)
- PLK1 (polo like kinase 1)
- PAFAH2 (platelet activating factor acetylhydrolase 2)
- HSD17B10 (hydroxysteroid 17-beta dehydrogenase 10)
- HPGD (15-hydroxyprostaglandin dehydrogenase)
- TNFRSF10B (TNF receptor superfamily member 10b)
- MAPT (microtubule associated protein tau)
- CRHBP (corticotropin releasing hormone binding protein)
- MKI67 (marker of proliferation Ki-67)
- CRHR2 (corticotropin releasing hormone receptor 2)
- AKT1 (AKT serine/threonine kinase 1)
- PPP1CA (protein phosphatase 1 catalytic subunit alpha)
- BAX (BCL2 associated X, apoptosis regulator)
- MC4R (melanocortin 4 receptor)
- MCL1 (MCL1 apoptosis regulator, BCL2 family member)
